Gene list: azoospermia
Species: Homo sapiens
Database: Harmonizome dataset DISEASES Text-mining Gene-Disease Association Evidence Scores
Description: A condition of suboptimal concentration of SPERMATOZOA in the ejaculated SEMEN to ensure successful FERTILIZATION of an OVUM. In humans, oligospermia is defined as a sperm count below 20 million per milliliter semen. (Experimental Factor Ontology, EFO_0000279)
Set type: disease
Association: gene-disease associations from automated text-mining of biomedical literature
Measurement: association by text-mining

Genes (318):
DAZ2 DAZ1 CDY1B USP9Y CDY1 SRY DAZL GNRH1 PRM2 RBMY1A1 CFTR SYCP3 USP26 PRM1 DDX3Y HSFY2 HSFY1 CDY2A FSHR EIF1AY DDX25 AR TNP2 ZFY PRDM9
KRTAP9-3 H2BW1 EPPIN ZFX UTY PRL DAZ3 GDF6 AMH SIRPG RBMXL2 TSSK6 SHBG SPATA25 STRA8 TEX13B SPACA4 GSG1 GTSF1L GARIN1B TMEM225 RPS4Y2 NANOS1 DDX4 TMEM95
DCAF12L1 STPG2 OR2W3 TSPY1 TSPYL1 RNASE10 TEX15 TGIF2LX DEPDC7 TCP11L1 CCDC73 SEPTIN12 TSPY3 TSPY10 SLC10A7 AKAP4 ZMYND15 QSER1 SPATA3 PRMT6 CRISP1 HORMAD1 MSH5 TNP1 TEX13A
LRWD1 SPAG11B TEX101 PGAM4 STAG3 DEFB106A CAPN11 AMELY KLHL10 TMEM270 CSTF3 SPATA22 SOX5 GAPDHS WIPF3 RGS22 TAF7L PIWIL4 GTF2A1L LDHC MND1 TGIF2LY EDDM3B TDRD9 LMTK2
MOV10L1 MEI1 SPATA17 PANK2 KDM5D ACR SYCP2 LSM6 CLDN11 TSSK4 PUM2 RPS4Y1 NLRP14 TSSK2 TF SBF1 CREM ACP3 DRC4 CDH18 KATNAL1 NXF2B NXF2 TXNDC8 PEX10
SEM1 SPAG8 NR0B1 MSH4 AMELX UBQLN3 FKBP6 CECR2 SNRNP70 SOHLH1 PRM3 TXNDC2 BRDT FTHL17 MLH3 MTHFR DEFB129 MTRR HSPA2 TEX11 PIWIL2 TSBP1 INSL3 HSFX2 HSFX1
SPATA4 PIWIL3 ESX1 CLDN10 ART3 FKBPL HORMAD2 KRT18 NOSTRIN PARD6B YBX2 DEFB126 CCNA1 MAEL CDC42BPA PSMA3 CLK3 DAZAP1 PARP2 DEFB106B DNMT3L NANOS2 AHRR KCNK17 UBR2
SLC13A3 EIF3M DYNLT3 DMRT1 PRRG4 PSMC3IP FSHB RBMXL1 LPAR4 ADCY10 INHA SRSF6 AMHR2 SEPTIN14 NANOS3 MLH1 GNAO1 PATZ1 CACNA2D1 GSTT4 GSTT1 MAP1S RBMX CPEB1 SPTA1
GGN HGS DDX19B GNA13 SRSF4 GNA12 PIWIL1 LHB PCDH17 KLK3 ODF1 SOX3 GART ZNF165 ESR2 AVEN SPO11 LBR DNTT PYGO2 ALPG SLC6A20 SYCP1 HIPK3 SRSF9
CENPV TUBA1C KITLG CNDP2 ALPP ALPL CCL14 GANC RACGAP1 RBM5 GAPDH PRLH TRPC3 GSTM1 TTBK2 RAB27B LGALS3BP DDX3X MTR PA2G4 FOXI1 SEPTIN5 GJA1 POLG AASS
COX10 CBX3 PTER ESR1 CIRBP DNAH14 DNAH12 PIP HNRNPL TAS2R38 LHCGR OVGP1 MYLIP IGF1 PIK3R3 ESPL1 HSF2 PACRG SNRPN LIMK2 BRD3 RBM3 EIF4B CYP26B1 SERPINA5
DBT POMC SIRPA SECISBP2 H1-5 CLDN2 FASLG DPP6 CLDN3 CLDN8 GAS6 TBPL1 RXFP2 NR5A1 GYPE DDX20 DDX47 TKTL1 ATP6AP1 GLA JAM3 PCDH10 SMCP NRIP1 LIPE
TSC22D3 CYP19A1 TMEM245 HSD17B3 CYP21A2 METTL13 HLA-DPB1 MTM1 KDM5C TERT XRCC1 NDUFA5 ANOS1 DNAH9 SNRPA FST MNX1 CLCN2
